Leukemia_Vallat03_10genes
Homo sapiens, GeneSigDB

Figure 1ab. Microarray data analysis showing relative down-regulated gene expression levels of the B-CLL subset resistant to irradiation-induced apoptosis. (A) Comparative data analyses and ratios between resistant (R) and sensitive (S) B-CLL samples both expressing p53wt from first (R1/S1) and from second (R2/S2) microarray analysis

Tissue: Leukemia
Study organism: Human
Platform: affy_HuGeneFL
Source paper: PMID 12586635, Figure1ab1

Genes (7):
- CCL3 (C-C motif chemokine ligand 3)
- MT2A (metallothionein 2A)
- FMOD (fibromodulin)
- POU2F2 (POU class 2 homeobox 2)
- BLK (BLK proto-oncogene, Src family tyrosine kinase)
- HSPB1 (heat shock protein family B (small) member 1)
- STAT1 (signal transducer and activator of transcription 1)
